Organism: Rattus norvegicus
Source: Rat Genome Database disease ontology annotations
Evidence codes: ISO sequence orthology

Genes annotated directly (1):
- Tspyl1 (TSPY-like 1): ISO from CTD; ISO from OMIM

Disease: Sudden Infant Death with Dysgenesis of the Testes Syndrome
Identifier: DOID:9000938
Synonyms: SIDDT; SUDDEN INFANT DEATH-DYSGENESIS OF THE TESTES SYNDROME
Parent terms: is a sudden infant death syndrome
